Arterial calcification of infancy
Homo sapiens, Enrichr library Rare Diseases GeneRIF ARCHS4 Predictions

Set type: genes associated with a disease
Resource: https://www.ncbi.nlm.nih.gov/gene/about-generif

Genes (200):
PDGFRB, CKAP4, IGFBP7, FSTL1, IGFBP4, SLC39A7, ACO1, COL6A3, KIF1C, NAGLU, FBLN5, ITGA11, APOH, ADGRA2, IL13RA1, F2, FAM114A1, C3, VEGFC, CD59, LAMB1, GALNT5, C2, ATRN, MMP14,
SMPD1, DAB2, PLOD1, C1S, EHD2, RRBP1, IGFBP6, C4A, SLC39A14, COL6A1, COL5A1, SDF4, CCN1, SERPINH1, NOMO1, BMP1, SEC24D, TPM2, PXDC1, TGFB1I1, SEC23A, RAB11FIP5, MXRA7, TNFRSF12A, MYOF,
KANK2, ACTN1, LOXL2, PROC, LMO7, AMBP, SCARF2, FKBP9, LAMP1, TGFBI, SYDE1, SHC1, COPZ2, LAMB2, GREM1, ITGB1, TNS3, LMNA, HDLBP, HEG1, LASP1, PCOLCE, ADAM9, TMBIM1, H6PD,
CD248, EVA1A, CD151, ITIH3, AGT, ITGB5, CCDC80, PARVA, RECK, LPAR1, HSD3B7, CHPF, COL6A2, PDCD1LG2, NOMO2, RHOC, OAF, TF, SH3PXD2A, TUBB6, FRMD6, FN1, FAM20C, EXT1, PRRX2,
TWIST2, PALM2AKAP2, P4HB, CREB3L1, SERPIND1, DKK3, TIMP2, GAS6, KDELR3, LRP1, C1R, CAVIN1, CCND1, MYL9, TAGLN, PAH, LOXL1, PXDN, CAPN2, SNX33, LAYN, CLIC4, STEAP3, SH3BP4, EPAS1,
MMP2, SPARC, NIBAN2, MXRA8, TSPAN4, SERPINF1, CALU, THBS1, PAMR1, FBN1, SLC16A3, MICAL2, CCN2, KIRREL1, VASN, ABLIM3, PVR, MYO1C, SMTN, LAMC1, SEC61A1, TLN1, FNDC3B, EVC, CYB5R3,
RRAS, MRC2, PRRX1, MST1, WNT5B, NDST1, ASGR2, HTRA1, RCN3, OSMR, CTHRC1, AC090094.1, TRAM2, DDR2, CRIM1, SLC39A13, SERPINF2, SSC5D, ADAMTS2, CHPF2, CLMP, ARSJ, SLC12A4, CALD1, ADAMTSL1,
COL12A1, EMILIN1, LTBP2, CAV1, TGFBR2, ALB, ITIH2, MVP, SURF4, COL16A1, TPM4, TGOLN2, COL1A1, LOX, LGALS1, PCDHGB5, LTBP1, ITGBL1, MYLK, ANXA5, MRGPRF, NEK7, FKBP10, WDR1, NID1
